Organism: Pseudomonas syringae pv. tomato DC3000
Source: iModulonDB, dataset modulome
Method: independent component analysis of an RNA expression compendium
Expression variance explained: 2.01%

Member genes:
- PSPTO_0927: prepilin-type N-terminal cleavage/methylation domain-containing protein [Cell motility]
- PSPTO_1320: YkgJ family cysteine cluster protein [Function unknown]
- PSPTO_1771: DUF1127 domain-containing protein [Function unknown]
- PSPTO_1913: acyl carrier protein
- PSPTO_1914: SDR family oxidoreductase [Lipid transport and metabolism]
- PSPTO_1915: dTDP-4-amino-4,6-dideoxy-D-glucose acetyltransferase VioB [Function unknown]
- PSPTO_1916: ketoacyl-ACP synthase III [Lipid transport and metabolism]
- PSPTO_1919: class I SAM-dependent methyltransferase [Coenzyme transport and metabolism]
- PSPTO_1920: dTDP-4-amino-4,6-dideoxy-D-glucose aminotransferase VioA [Amino acid transport and metabolism]
- flgA (PSPTO_1926): flagellar basal body P-ring formation protein FlgA [Cell motility]
- flgB (PSPTO_1933): flagellar basal body rod protein FlgB [Cell motility]
- flgC (PSPTO_1934): flagellar basal body rod protein FlgC [Cell motility]
- flgD (PSPTO_1935): flagellar hook assembly protein FlgD [Cell motility]
- flgE (PSPTO_1936): flagellar hook protein FlgE [Cell motility]
- flgF (PSPTO_1939): flagellar basal body rod protein FlgF [Cell motility]
- flgG (PSPTO_1940): flagellar basal-body rod protein FlgG [Cell motility]
- flgH (PSPTO_1941): flagellar basal body L-ring protein FlgH [Cell motility]
- flgI (PSPTO_1942): flagellar basal body P-ring protein FlgI [Cell motility]
- fleS (PSPTO_1955): PAS domain-containing protein [Signal transduction mechanisms]
- fleR (PSPTO_1956): sigma-54-dependent Fis family transcriptional regulator [Signal transduction mechanisms]
- fliE (PSPTO_1957): flagellar hook-basal body complex protein FliE [Cell motility]
- fliF (PSPTO_1958): flagellar M-ring protein FliF [Cell motility]
- fliG (PSPTO_1959): flagellar motor switch protein FliG [Cell motility]
- fliH (PSPTO_1960): flagellar assembly protein FliH [Cell motility]
- fliL (PSPTO_1968): flagellar basal body-associated protein FliL [Cell motility]
- fliM (PSPTO_1969): flagellar motor switch protein FliM [Cell motility]
- fliN (PSPTO_1970): flagellar motor switch protein FliN [Cell motility]
- fliO (PSPTO_1971): flagellar biosynthetic protein FliO [Cell motility]
- fliP (PSPTO_1972): flagellar type III secretion system pore protein FliP [Cell motility]
- fliR (PSPTO_1974): flagellar type III secretion system protein FliR [Cell motility]
- flhA (PSPTO_1976): flagellar biosynthesis protein FlhA [Cell motility]
- flhF (PSPTO_1977): flagellar biosynthesis protein FlhF [Cell motility]
- fleN (PSPTO_1978): MinD/ParA family protein [Cell cycle control, cell division, chromosome partitioning]
- PSPTO_1986: ParA family protein [Cell cycle control, cell division, chromosome partitioning]
- PSPTO_2700: hypothetical protein
- xdhA (PSPTO_3660): xanthine dehydrogenase small subunit [Energy production and conversion]
- PSPTO_3821: DUF4823 domain-containing protein [Cell wall/membrane/envelope biogenesis]

iModulon: Flagella-1 iModulon
Function: fleS/fleR two component system, flagellar biosynthesis and assembly: rod; hook; L; M, and P ring; hook and basal body complex; motor switch; flagellar type III secretion system
Category: Motility
